Encephalitis
Homo sapiens, Harmonizome dataset DisGeNET Gene-Disease Associations

Encephalitis is a nervous system infectious disease characterized as an acute inflammation of the brain. The usual cause is a viral infection, but bacteria can also cause it. Cases can range from mild to severe. For mild cases, you could have flu-like symptoms. Serious cases can cause severe headache, sudden fever, drowsiness, vomiting, confusion and seizures. (Human Disease Ontology, DOID_9588)

Link: https://www.disgenet.org/browser/0/1/0/C0014038
Set type: disease
Association: gene-disease associations curated from genetic association studies
Measurement: genetic association by data aggregation from genome-wide association and other genetic association studies

Genes (304):
PRF1, ICAM1, TPP2, B2M, CXCL1, APOE, IFNG, CCL7, ARG1, TNFRSF1A, ERVW-1, IL2, AGER, DLL4, ADIPOQ, NR4A2, RBM45, STS, FCER2, SARS2, FGF2, PLA2G1B, KRT20, IFNA1, CXCL11,
RFXAP, STAT1, CCR5, OPRM1, ITGAM, ATRX, NEFL, ZBP1, IL17A, PLA2G4A, LEP, IFNAR1, DHX58, MT-CO2, STAT3, IFNB1, AQP4, MALT1, IRF7, CX3CR1, LAMC2, UBAC2, IDO1, LRRK2, ATP6V0A1,
ADORA2A, LBR, CSF1R, AOC2, CSF2, NOTCH2, DPYSL5, MAP2, IL37, TNFSF13B, HAMP, RBBP6, CXCR5, SLC6A19, SMOC1, BDNF, RANBP2, TYRO3, GRIA2, SYT1, GRK1, NRTN, UPF2, MPO, IRF3,
SST, IL16, ISYNA1, S100A12, CXCL13, HLA-B, NLRP3, GORASP1, CAT, TNF, PLA2G2A, PRKRA, SARS1, IFNA13, P2RX7, XRCC5, BSG, HYOU1, BCL10, C4A, ACE2, CD38, PLAT, ABCB1, SPP1,
MAPT, IL15, FAS, ITIH4, MRC1, CXCL8, CD46, ELF4, PTGS2, NES, KLHL2, BCAP31, GRN, HLA-DRB1, APOD, IL1A, CXCL10, PLB1, AGRP, UNC93B1, POLG, APP, PSMD10, NGB, TP53,
OAS2, L2HGDH, LIG4, TRPV1, GSTO1, CD163, IL17F, LCN2, AGA, LGALS3, YWHAZ, CABIN1, DBR1, CD40LG, TMED5, PLG, TMEM70, GOSR1, ATN1, STAT4, EEF2K, F2R, CNR2, HMGB1, RFXANK,
IL4, LGI1, ANXA13, VTN, CCR2, GRM1, PYCARD, AMPH, STAG2, GRIN1, HMOX1, SYF2, AVP, ZNF175, ANXA1, BTK, MOG, SNCA, EDN1, IL13, VCAM1, CDSN, PTX3, TNFSF13, SNCB,
IL23R, EIF2AK2, PAOX, GPT, TBK1, PPARG, MMP3, PLA2G6, KLRC4, CPT2, CYBB, POMC, NTN1, RTN1, TSPO, CHI3L1, TLR2, NFE2L2, MS4A1, IL23A, CASP8, NOS2, BEST1, IL10, HAVCR2,
GLP1R, CTNND2, ORM2, RAB32, A2M, NFKBIA, ENPP1, ZNF415, GSR, TCIRG1, CTSB, MECP2, HSPA4, ATP6V0A4, SAMHD1, CASP3, GAD1, IGLON5, MMP9, GRM2, MST1, GABBR1, REN, RELA, IL27,
SMUG1, OGA, ALOX5, CNTNAP2, CTLA4, IL18, ALB, TLR3, GAD2, NTF3, SH2D1A, RFX5, IL1RN, GFAP, CCK, DNALI1, TINAGL1, TLR4, CCL2, IKBKG, SMOX, WNK1, TLK2, ENO2, AOC3,
ARRB2, IL1B, CX3CL1, TJP1, HDAC6, HLA-DRB4, CXCR3, ATP6V0A2, CCL8, CXCL9, GSTM1, ADM, CCR1, IL7, ARTN, PSPN, CCL3, GSN, GRM5, ERAP1, TIMP1, ABCD1, SDC1, PRODH, MBP,
PELI1, EGR1, GMFB, NLRP1, ALKBH3, GDNF, UBE3B, IL6, IL6ST, ADAM9, CIITA, CASP1, GABPA, XIAP, PRNP, KNG1, CRP, IL12A, THPO, CD47, PDGFB, VEGFA, BCL2, PDCD1, MEFV,
KCTD16, YME1L1, IL33, ARSA
